PMC8713783-pnas.2113178118.sd02.xlsx-DN genes-AST
Homo sapiens, Enrichr library Rummagene signatures

Study: PMC8713783
Set type: gene sets mined from supplementary tables of open-access papers
Resource: https://rummagene.com/

Labelled down (26):
- YEATS2 (YEATS domain containing 2)
- DNMT3A (DNA methyltransferase 3 alpha)
- PTPN11 (protein tyrosine phosphatase non-receptor type 11)
- APBB1 (amyloid beta precursor protein binding family B member 1)
- GRIA1 (glutamate ionotropic receptor AMPA type subunit 1)
- CHRM3 (cholinergic receptor muscarinic 3)
- ITPR1 (inositol 1,4,5-trisphosphate receptor type 1)
- SHANK2 (SH3 and multiple ankyrin repeat domains 2)
- SET (SET nuclear proto-oncogene)
- GFAP (glial fibrillary acidic protein)
- PLXNA4 (plexin A4)
- HOMER1 (homer scaffold protein 1)
- UPF3B (UPF3B regulator of nonsense mediated mRNA decay)
- AP1S2 (adaptor related protein complex 1 subunit sigma 2)
- SETDB1 (SET domain bifurcated histone lysine methyltransferase 1)
- NDUFA5 (NADH:ubiquinone oxidoreductase subunit A5)
- PAK2 (p21 (RAC1) activated kinase 2)
- DEPDC5 (DEP domain containing 5, GATOR1 subcomplex subunit)
- SETSIP (SET like protein)
- MYT1L (myelin transcription factor 1 like)
- KCNB1 (potassium voltage-gated channel subfamily B member 1)
- CEP290 (centrosomal protein 290)
- SLC24A2 (solute carrier family 24 member 2)
- PAK1 (p21 (RAC1) activated kinase 1)
- ATP1A1 (ATPase Na+/K+ transporting subunit alpha 1)
- EP400 (E1A binding protein p400)
